Set: irf1
Organism: Homo sapiens
Source: Harmonizome dataset GeneRIF Biological Term Annotations
Set type: biological term
Association: gene-biological term associations from literature-supported statements describing functions of genes
Measurement: association by literature curation
interferon regulatory factor 1. IRF1 encodes interferon regulatory factor 1, a member of the interferon regulatory transcription factor (IRF) family. IRF1 serves as an activator of interferons alpha and beta transcription, and in mouse it has been shown to be required for double-stranded RNA induction of these genes. IRF1 also functions as a transcription activator of genes induced by interferons alpha, beta, and gamma. Further, IRF1 has been shown to play roles in regulating apoptosis and tumor-suppressoion. [provided by RefSeq, Jul 2008] (NCBI Entrez Gene Database, 3659)

Genes (85):
- GAGE7 (G antigen 7)
- SELE (selectin E)
- IRF8 (interferon regulatory factor 8)
- B2M (beta-2-microglobulin)
- CEACAM1 (CEA cell adhesion molecule 1)
- PIAS1 (protein inhibitor of activated STAT 1)
- TAP2 (transporter 2, ATP binding cassette subfamily B member)
- PSMB9 (proteasome 20S subunit beta 9)
- CD200 (CD200 molecule)
- LEPR (leptin receptor)
- IFIT3 (interferon induced protein with tetratricopeptide repeats 3)
- MIR383 (microRNA 383)
- IGF1 (insulin like growth factor 1)
- IFNGR1 (interferon gamma receptor 1)
- CXCL10 (C-X-C motif chemokine ligand 10)
- PSMB8 (proteasome 20S subunit beta 8)
- XAF1 (XIAP associated factor 1)
- CD80 (CD80 molecule)
- IL4 (interleukin 4)
- XBP1 (X-box binding protein 1)
- PSMB10 (proteasome 20S subunit beta 10)
- RIGI (RNA sensor RIG-I)
- RELA (RELA proto-oncogene, NF-kB subunit)
- ICAM1 (intercellular adhesion molecule 1)
- TRIM28 (tripartite motif containing 28)
- TAP1 (transporter 1, ATP binding cassette subfamily B member)
- STAT3 (signal transducer and activator of transcription 3)
- EGFR (epidermal growth factor receptor)
- NCOA2 (nuclear receptor coactivator 2)
- FOXP3 (forkhead box P3)
- TLR4 (toll like receptor 4)
- ATM (ATM serine/threonine kinase)
- NPM1 (nucleophosmin 1)
- CCL5 (C-C motif chemokine ligand 5)
- IFNG (interferon gamma)
- NF1 (neurofibromin 1)
- IL11 (interleukin 11)
- ESRRA (estrogen related receptor alpha)
- IL6 (interleukin 6)
- FOXA1 (forkhead box A1)
- DUSP16 (dual specificity phosphatase 16)
- TAPBP (TAP binding protein)
- SLC26A6 (solute carrier family 26 member 6)
- RARA (retinoic acid receptor alpha)
- TGFB1 (transforming growth factor beta 1)
- IRF7 (interferon regulatory factor 7)
- TNF (tumor necrosis factor)
- LIF (LIF interleukin 6 family cytokine)
- MAPK8 (mitogen-activated protein kinase 8)
- PPARG (peroxisome proliferator activated receptor gamma)
- BBC3 (BCL2 binding component 3)
- IFNGR2 (interferon gamma receptor 2)
- CD40 (CD40 molecule)
- TNFSF10 (TNF superfamily member 10)
- STUB1 (STIP1 homology and U-box containing protein 1)
- STAT1 (signal transducer and activator of transcription 1)
- NEWENTRY
- IRF2 (interferon regulatory factor 2)
- VCAM1 (vascular cell adhesion molecule 1)
- CASP8 (caspase 8)
- TEK (TEK receptor tyrosine kinase)
- TP53 (tumor protein p53)
- NR3C1 (nuclear receptor subfamily 3 group C member 1)
- HTATSF1 (HIV-1 Tat specific factor 1)
- IL2RA (interleukin 2 receptor subunit alpha)
- NFKB1 (nuclear factor kappa B subunit 1)
- POLH (DNA polymerase eta)
- YBX1 (Y-box binding protein 1)
- RARB (retinoic acid receptor beta)
- USP22 (ubiquitin specific peptidase 22)
- SOCS1 (suppressor of cytokine signaling 1)
- MIR126 (microRNA 126)
- HLA-A (major histocompatibility complex, class I, A)
- IRF1 (interferon regulatory factor 1)
- IL1B (interleukin 1 beta)
- CD83 (CD83 molecule)
- ANXA2 (annexin A2)
- SP1 (Sp1 transcription factor)
- TERT (telomerase reverse transcriptase)
- STAT2 (signal transducer and activator of transcription 2)
- SMAD7 (SMAD family member 7)
- CDK2 (cyclin dependent kinase 2)
- IFI35 (interferon induced protein 35)
- IKBKE (inhibitor of nuclear factor kappa B kinase subunit epsilon)
- ETS1 (ETS proto-oncogene 1, transcription factor)
